# Marinesco-Sjogren syndrome

Organism: Homo sapiens
Source: Enrichr library Rare Diseases AutoRIF Gene Lists
Set type: genes associated with a disease
Resource: https://amp.pharm.mssm.edu/geneshot/

Genes (104):
ABCB7 ABR ADA AFG3L2 APBA1 APOE APTX ATM ATN1 ATXN1 ATXN10 ATXN2 ATXN3 ATXN7 BAX BDNF C2 C3 C9orf72 CA2 CACNA1A CALB1 CASP3 CAV2 CD4
CIC CIT COIL CRX DMPK EPO ERG EXOSC3 FAP FGF14 FMR1 FXN GAA GAN GFAP HDAC3 HEBP1 HLA-A HP HSPA5 HTT ISCU ITPR1 KCNA1 KCNC3
KCND3 KLHL1 LIPE MAL MALL MARCO MBNL1 MRE11 MSC MSH2 MTOR MYC NFE2L2 NFS1 NOP56 NUCLEOLIN PCP2 PDYN PLEKHG4 PML PNKP PNPLA6 POLE POLG POMC
PPP2R2B PRKCG PRKN RAN RARS2 REN RHO SACS SCD SETX SIL1 SOD2 SOX2 SPG7 SPTBN2 SQSTM1 SUMF1 SUMO1 TAT TBP TDP1 TG TGM6 TK2 TRH
TSEN54 TTBK2 TWNK VCP
